DNA double-strand break processing
Candida parapsilosis CDC317, Gene Ontology annotations

The 5' to 3' exonucleolytic resection of the DNA at the site of the break to form a 3' single-strand DNA overhang.

Identifier: GO:0000729
Parent terms: is a DNA metabolic process; part of double-strand break repair
Aspect: biological process
Evidence codes: IEA electronic annotation

Genes annotated directly (2):
- RAD50 (MRX complex DNA-binding subunit): acts upstream of or within, IEA
- MRE11 (MRX complex nuclease subunit): acts upstream of or within, IEA
